Organism: Mus musculus
Source: Mouse Genome Informatics, Mammalian Phenotype annotations of single-gene genotypes

Genes whose perturbation gives this phenotype (4):
- Ttc7 (tetratricopeptide repeat domain 7): Ttc7<fsn>/Ttc7<fsn> PMID:1325193
- Trp63 (transformation related protein 63): Trp63<tm1Fmc>/Trp63<tm1Fmc> PMID:10227294
- Kitl (kit ligand): Kitl<Sl>/Kitl<Sl-d> PMID:1325193
- Keap1 (kelch-like ECH-associated protein 1): Keap1<tm1Mym>/Keap1<tm1Mym> PMID:14517554

Further genes annotated to more specific terms (1):
Cntn1

Phenotype: abnormal stomach non-glandular epithelium morphology
any structural anomaly of the squamous epithelium that lines the distinct rodent non-glandular region of the stomach, i.e. the forestomach (aka anterior or proximal stomach); in neonatal and adult mice, this epithelium is stratified, fully keratinized, and devoid of gastric glands
Identifier: MP:0000472
Synonyms: abnormal stomach squamous epithelium morphology
Parent terms: is a abnormal stomach epithelium morphology
Child terms with annotated genes: stomach non-glandular epithelium hyperkeratosis (1)
